Increased Oxygen Consumption MP:0005289
Mus musculus, Enrichr library MGI Mammalian Phenotype Level 4 2024

Set type: genes associated with a phenotype
Resource: http://www.informatics.jax.org/

Genes (106):
- Abcg1 (ATP binding cassette subfamily G member 1)
- Abhd6 (abhydrolase domain containing 6)
- Acacb (acetyl-Coenzyme A carboxylase beta)
- Acad8 (acyl-Coenzyme A dehydrogenase family, member 8)
- Acot13 (acyl-CoA thioesterase 13)
- Actb (actin, beta)
- Adamts7 (ADAM metallopeptidase with thrombospondin type 1 motif 7)
- Adck2 (aarF domain containing kinase 2)
- Adcy3 (adenylate cyclase 3)
- Adgra1 (adhesion G protein-coupled receptor A1)
- Adipoq (adiponectin, C1Q and collagen domain containing)
- Agpat2 (1-acylglycerol-3-phosphate O-acyltransferase 2)
- Akap9 (A kinase anchor protein 9)
- Akt1 (Akt serine/threonine kinase 1)
- Alkal2 (ALK and LTK ligand 2)
- Arhgef11 (Rho guanine nucleotide exchange factor 11)
- Arrdc3 (arrestin domain containing 3)
- Dok1 (docking protein 1)
- C1ql4 (complement component 1, q subcomponent-like 4)
- C1qtnf2 (C1q and tumor necrosis factor related protein 2)
- Cav1 (caveolin 1, caveolae protein)
- Cbl (Cbl proto-oncogene)
- Ccdc92 (coiled-coil domain containing 92)
- Ccny (cyclin Y)
- Ces1g (carboxylesterase 1G)
- Chd7 (chromodomain helicase DNA binding protein 7)
- Cideb (cell death-inducing DNA fragmentation factor, alpha subunit-like effector B)
- Cidec (cell death-inducing DFFA-like effector c)
- Cldn2 (claudin 2)
- Clstn3 (calsyntenin 3)
- Cnot3 (CCR4-NOT transcription complex, subunit 3)
- Cnot6l (CCR4-NOT transcription complex, subunit 6-like)
- Crebbp (CREB binding protein)
- Dgat1 (diacylglycerol O-acyltransferase 1)
- Eif4ebp1 (eukaryotic translation initiation factor 4E binding protein 1)
- Epm2a (epilepsy, progressive myoclonic epilepsy, type 2 gene alpha)
- Eprs1 (glutamyl-prolyl-tRNA synthetase 1)
- Etfbkmt (electron transfer flavoprotein beta subunit lysine methyltransferase)
- Fabp3 (fatty acid binding protein 3, muscle and heart)
- Fmo5 (flavin containing monooxygenase 5)
- Foxa3 (forkhead box A3)
- Foxo6 (forkhead box O6)
- Fto (FTO alpha-ketoglutarate dependent dioxygenase)
- G0s2 (G0/G1 switch gene 2)
- Gnas (GNAS complex locus)
- Gpat3 (glycerol-3-phosphate acyltransferase 3)
- Gpr50 (G-protein-coupled receptor 50)
- Hba-a1 (hemoglobin alpha, adult chain 1)
- Hbb (hemoglobin beta chain complex)
- Helz2 (helicase with zinc finger 2, transcriptional coactivator)
- Hif1an (hypoxia-inducible factor 1, alpha subunit inhibitor)
- Ifitm1 (interferon induced transmembrane protein 1)
- Immt (inner membrane protein, mitochondrial)
- INS
- Kcnj11 (potassium inwardly rectifying channel, subfamily J, member 11)
- Klf3 (Kruppel-like transcription factor 3 (basic))
- Lclat1 (lysocardiolipin acyltransferase 1)
- Lep (leptin)
- Lepr (leptin receptor)
- LINC01157
- Lipe (lipase E, hormone sensitive type)
- Lnpep (leucyl/cystinyl aminopeptidase)
- Maf1 (MAF1 homolog, negative regulator of RNA polymerase III)
- Mgll (monoglyceride lipase)
- Mir378a (microRNA 378a)
- Mogat2 (monoacylglycerol O-acyltransferase 2)
- Ncoa3 (nuclear receptor coactivator 3)
- Ncor1 (nuclear receptor co-repressor 1)
- Nos1 (nitric oxide synthase 1, neuronal)
- Nr1d1 (nuclear receptor subfamily 1, group D, member 1)
- Nr2c2 (nuclear receptor subfamily 2, group C, member 2)
- Nsun2 (NOL1/NOP2/Sun domain family member 2)
- Pask (PAS domain containing serine/threonine kinase)
- Plin1 (perilipin 1)
- Plin3 (perilipin 3)
- Plin5 (perilipin 5)
- Pmch (pro-melanin-concentrating hormone)
- Pnpla7 (patatin-like phospholipase domain containing 7)
- Pnrc2 (proline-rich nuclear receptor coactivator 2)
- Ppargc1a (peroxisome proliferative activated receptor, gamma, coactivator 1 alpha)
- Ppp1r3g (protein phosphatase 1, regulatory subunit 3G)
- Rad18 (RAD18 E3 ubiquitin protein ligase)
- Rbl1 (RB transcriptional corepressor like 1)
- Rps6kb1 (ribosomal protein S6 kinase B1)
- Samd4 (sterile alpha motif domain containing 4)
- Scd1 (stearoyl-Coenzyme A desaturase 1)
- Serpine1 (serine (or cysteine) peptidase inhibitor, clade E, member 1)
- Sertad2 (SERTA domain containing 2)
- Sik3 (SIK family kinase 3)
- Sirt1 (sirtuin 1)
- Slc13a5 (solute carrier family 13 (sodium-dependent citrate transporter), member 5)
- Slc25a25 (solute carrier family 25 (mitochondrial carrier, phosphate carrier), member 25)
- Slc27a5 (solute carrier family 27 (fatty acid transporter), member 5)
- Slc38a10 (solute carrier family 38, member 10)
- Slurp1 (secreted Ly6/Plaur domain containing 1)
- Synm (synemin, intermediate filament protein)
- THUMPD3-AS1
- Timp3 (tissue inhibitor of metalloproteinase 3)
- Tlr4 (toll-like receptor 4)
- Tnks (tankyrase, TRF1-interacting ankyrin-related ADP-ribose polymerase)
- Trhr (thyrotropin releasing hormone receptor)
- Vgf (VGF nerve growth factor inducible)
- Wfs1 (wolframin ER transmembrane glycoprotein)
- Whrn (whirlin)
- Xaf1 (XIAP associated factor 1)
- Zfp217 (zinc finger protein 217)
